# GlobusPallidus

Organism: Homo sapiens
Source: Enrichr library Human Gene Atlas
Set type: genes expressed above or below average in a tissue or tissue sample
Resource: http://biogps.org/downloads/

Genes (59):
- NAC1
- TPPP (tubulin polymerization promoting protein)
- CRYBG2 (crystallin beta-gamma domain containing 2)
- FLJ34077
- OR4S2 (olfactory receptor family 4 subfamily S member 2)
- ATP6V1C1 (ATPase H+ transporting V1 subunit C1)
- NR5A1 (nuclear receptor subfamily 5 group A member 1)
- ZFP41 (ZFP41 zinc finger protein)
- HOXC12 (homeobox C12)
- MGAT5B (alpha-1,6-mannosylglycoprotein 6-beta-N-acetylglucosaminyltransferase B)
- SLC38A11 (solute carrier family 38 member 11)
- PURB (purine rich element binding protein B)
- TBC1D2 (TBC1 domain family member 2)
- DZANK1 (double zinc ribbon and ankyrin repeat domains 1)
- SIGLEC8 (sialic acid binding Ig like lectin 8)
- COL24A1 (collagen type XXIV alpha 1 chain)
- SLITRK2 (SLIT and NTRK like family member 2)
- VN2R1P (vomeronasal 2 receptor 1, pseudogene)
- GPR158 (G protein-coupled receptor 158)
- BTBD8 (BTB domain containing 8)
- SLC28A2 (solute carrier family 28 member 2)
- LARP4 (La ribonucleoprotein 4)
- ANKRD24 (ankyrin repeat domain 24)
- AK7 (adenylate kinase 7)
- COL16A1 (collagen type XVI alpha 1 chain)
- COL6A2 (collagen type VI alpha 2 chain)
- CPAP (centrosome assembly and centriole elongation protein)
- TBR1 (T-box brain transcription factor 1)
- NR2F6 (nuclear receptor subfamily 2 group F member 6)
- GFOD1 (Gfo/Idh/MocA-like oxidoreductase domain containing 1)
- CCDC102A (coiled-coil domain containing 102A)
- C1QTNF9 (C1q and TNF related 9)
- LOC343052 (immunoglobulin superfamily DCC subclass member 3 pseudogene)
- UBN2 (ubinuclein 2)
- MARK2 (microtubule affinity regulating kinase 2)
- GPIHBP1 (glycosylphosphatidylinositol anchored high density lipoprotein binding protein 1)
- MYO3B (myosin IIIB)
- ASPHD1 (aspartate beta-hydroxylase domain containing 1)
- RNF32-DT (RNF32 divergent transcript)
- PHACTR1 (phosphatase and actin regulator 1)
- ARSF (arylsulfatase F)
- OR10G7 (olfactory receptor family 10 subfamily G member 7)
- TJP1 (tight junction protein 1)
- GPR157 (G protein-coupled receptor 157)
- CARD10 (caspase recruitment domain family member 10)
- HEATR5A (HEAT repeat containing 5A)
- YTHDC1 (YTH N6-methyladenosine RNA binding protein C1)
- OR6B3 (olfactory receptor family 6 subfamily B member 3)
- ZNF441 (zinc finger protein 441)
- ZNF436 (zinc finger protein 436)
- SQSTM1 (sequestosome 1)
- LAMA1 (laminin subunit alpha 1)
- SMTNL2 (smoothelin like 2)
- LCLAT1 (lysocardiolipin acyltransferase 1)
- MYOG (myogenin)
- COL6A1 (collagen type VI alpha 1 chain)
- APC (APC regulator of Wnt signaling pathway)
- TINAG (tubulointerstitial nephritis antigen)
- FABP2 (fatty acid binding protein 2)
